# ZFP3 (ZFP3 zinc finger protein)

Organism: Homo sapiens
Source: TransmiR v3, ChIP-seq

Level 1: binding at a predicted promoter (51):
- hsa-mir-101-1
- hsa-mir-10396a
- hsa-mir-10396b
- hsa-mir-10401
- hsa-mir-1180
- hsa-mir-12127
- hsa-mir-12136
- hsa-mir-1229
- hsa-mir-1281
- hsa-mir-1288
- hsa-mir-1302-10
- hsa-mir-1302-3
- hsa-mir-132
- hsa-mir-17
- hsa-mir-18a
- hsa-mir-19a
- hsa-mir-19b-1
- hsa-mir-20a
- hsa-mir-212
- hsa-mir-3064
- hsa-mir-3133
- hsa-mir-3135a
- hsa-mir-3189
- hsa-mir-3648-1
- hsa-mir-3648-2
- hsa-mir-3671
- hsa-mir-3926-1
- hsa-mir-4442
- hsa-mir-4506
- hsa-mir-4677
- hsa-mir-4686
- hsa-mir-4750
- hsa-mir-5047
- hsa-mir-548aq
- hsa-mir-548j
- hsa-mir-611
- hsa-mir-6129
- hsa-mir-630
- hsa-mir-642a
- hsa-mir-658
- hsa-mir-659
- hsa-mir-6724-1
- hsa-mir-6724-2
- hsa-mir-6724-3
- hsa-mir-6724-4
- hsa-mir-6790
- hsa-mir-6791
- hsa-mir-6859-2
- hsa-mir-6885
- hsa-mir-7-3
- hsa-mir-92a-1

Level 2: binding at a promoter supported by high-throughput data (26):
hsa-mir-1273c, hsa-mir-149, hsa-mir-1914, hsa-mir-3137, hsa-mir-3164, hsa-mir-340, hsa-mir-3609, hsa-mir-3615, hsa-mir-3680-1, hsa-mir-378d-2, hsa-mir-3941, hsa-mir-4485, hsa-mir-4637, hsa-mir-4665, hsa-mir-4787, hsa-mir-5009, hsa-mir-5094, hsa-mir-555, hsa-mir-598, hsa-mir-647, hsa-mir-6769a, hsa-mir-6781, hsa-mir-6859-3, hsa-mir-6861, hsa-mir-6874,
hsa-mir-8075
